microRNA set: Fgfr1
Species: Mus musculus
Database: miEAA, miRTarBase mature

microRNAs (4):
- mmu-miR-1192
- mmu-miR-24-3p
- mmu-miR-495-3p
- mmu-miR-690
